Disease: adenosquamous gallbladder carcinoma
Species: Rattus norvegicus
Database: Alliance of Genome Resources disease annotations
Description: A gallbladder carcinoma that derives from squamous cells and gland-like cells.
Identifier: DOID:5627
Synonyms: adenosquamous carcinoma of gallbladder; adenosquamous carcinoma of the gallbladder
Parent terms: is a adenosquamous carcinoma; is a gallbladder carcinoma
Evidence codes: IEA electronic annotation

Associated genes (2):
- Ddr2 (discoidin domain receptor tyrosine kinase 2): implicated via orthology, IEA based on DDR2 (Hsa)
- Ifitm1 (interferon induced transmembrane protein 1): implicated via orthology, IEA based on IFITM1 (Hsa)
